Organism: Homo sapiens
Source: Harmonizome dataset Rummagene Transcription Factor Associations 2026
Set type: transcription factor
Association: gene-transcription factor associations from automated text-mining of biomedical literature
Measurement: association by text-mining

Genes (34):
CHST4, SPRR1A, SECTM1, KCNE1, ITIH2, LYG1, GATA4, CD55, SH2D1B, TINCR, MEFV, ADGRF1, GJA3, B3GNT4, KHDC1, SMIM33, LYPD5, CREB3L1, DAPK1, TPO, MUC2, FBXL16, SPINK4, LRRN3, ZNF114,
CCL18, KLRD1, NPSR1, COL6A6, GSDMC, PRKCG, CD244, CXCL10, NKG7

Set: PMC12867126-NIHMS2139346-supplement-Supplementary_Table_S1.pdf-42-PRDM16_PRDM16
Study: PMC12867126
